# GOBP_MYOBLAST_DIFFERENTIATION

Organism: Homo sapiens
Source: MSigDB 2026.2.Hs, GO biological process

myoblast differentiation

Members (93):
- SOX4 (SRY-box transcription factor 4)
- RBM24 (RNA binding motif protein 24)
- RB1 (RB transcriptional corepressor 1)
- ID3 (inhibitor of DNA binding 3)
- PLCB1 (phospholipase C beta 1)
- TRIP4 (thyroid hormone receptor interactor 4)
- DDIT3 (DNA damage inducible transcript 3)
- BRD7 (bromodomain containing 7)
- RIPOR2 (RHO family interacting cell polarization regulator 2)
- SDC1 (syndecan 1)
- EPAS1 (endothelial PAS domain protein 1)
- KAT5 (lysine acetyltransferase 5)
- ZFP36L1 (ZFP36 like 1 zinc finger CCCH-type)
- SMARCB1 (SWI/SNF related BAF chromatin remodeling complex subunit B1)
- SMARCD2 (SWI/SNF related BAF chromatin remodeling complex subunit D2)
- SMARCC1 (SWI/SNF related BAF chromatin remodeling complex subunit C1)
- REST (RE1 silencing transcription factor)
- TBX3 (T-box transcription factor 3)
- ARID1A (AT-rich interaction domain 1A)
- RANBP3L (RAN binding protein 3 like)
- CAPN3 (calpain 3)
- MYOG (myogenin)
- DLL1 (delta like canonical Notch ligand 1)
- MYF5 (myogenic factor 5)
- MAPK12 (mitogen-activated protein kinase 12)
- IGFBP3 (insulin like growth factor binding protein 3)
- SOX9 (SRY-box transcription factor 9)
- PRICKLE1 (prickle planar cell polarity protein 1)
- PBRM1 (polybromo 1)
- HIF1AN (hypoxia inducible factor 1 subunit alpha inhibitor)
- XIRP1 (xin actin binding repeat containing 1)
- MYOD1 (myogenic differentiation 1)
- TBX2 (T-box transcription factor 2)
- ITGB1 (integrin subunit beta 1)
- MAP3K5 (mitogen-activated protein kinase kinase kinase 5)
- SMARCA2 (SWI/SNF related BAF chromatin remodeling complex subunit ATPase 2)
- BTG1 (BTG anti-proliferation factor 1)
- ZFHX3 (zinc finger homeobox 3)
- RBPJ (recombination signal binding protein for immunoglobulin kappa J region)
- TGFB1 (transforming growth factor beta 1)
- SMARCE1 (SWI/SNF related BAF chromatin remodeling complex subunit E1)
- ANKRD2 (ankyrin repeat domain 2)
- TMEM182 (transmembrane protein 182)
- DDX5 (DEAD-box helicase 5)
- SMARCD3 (SWI/SNF related BAF chromatin remodeling complex subunit D3)
- MAPK14 (mitogen-activated protein kinase 14)
- MSTN (myostatin)
- AKIRIN1 (akirin 1)
- NRG1 (neuregulin 1)
- MBNL1 (muscleblind like splicing regulator 1)
- JAG1 (jagged canonical Notch ligand 1)
- ACTL6A (actin like 6A)
- TBXT (T-box transcription factor T)
- MYOCD (myocardin)
- SRA1 (steroid receptor RNA activator 1)
- LRRC8A (leucine rich repeat containing 8 VRAC subunit A)
- HINFP (histone H4 transcription factor)
- FLOT2 (flotillin 2)
- SOSTDC1 (sclerostin domain containing 1)
- SMARCA4 (SWI/SNF related BAF chromatin remodeling complex subunit ATPase 4)
- MEGF10 (multiple EGF like domains 10)
- BMP4 (bone morphogenetic protein 4)
- ARID2 (AT-rich interaction domain 2)
- EID2B (EP300 interacting inhibitor of differentiation 2B)
- PLEKHM3 (pleckstrin homology domain containing M3)
- MUSTN1 (musculoskeletal, embryonic nuclear protein 1)
- ACTL6B (actin like 6B)
- ARID1B (AT-rich interaction domain 1B)
- MIR199A1 (microRNA 199a-1)
- IGF1 (insulin like growth factor 1)
- SOX8 (SRY-box transcription factor 8)
- PLEC (plectin)
- SMARCC2 (SWI/SNF related BAF chromatin remodeling complex subunit C2)
- IFRD1 (interferon related developmental regulator 1)
- KLHL41 (kelch like family member 41)
- BOC (BOC cell adhesion associated, oncogene regulated)
- MAML1 (mastermind like transcriptional coactivator 1)
- MYF6 (myogenic factor 6)
- SOX15 (SRY-box transcription factor 15)
- NOTCH1 (notch receptor 1)
- SMYD1 (SET and MYND domain containing 1)
- ACTB (actin beta)
- PHF10 (PHD finger protein 10)
- SMARCD1 (SWI/SNF related BAF chromatin remodeling complex subunit D1)
- DPF3 (double PHD fingers 3)
- TCF7L2 (transcription factor 7 like 2)
- PPARD (peroxisome proliferator activated receptor delta)
- SRF (serum response factor)
- MEF2C (myocyte enhancer factor 2C)
- DDX17 (DEAD-box helicase 17)
- CSRP3 (cysteine and glycine rich protein 3)
- XKR8 (XK related 8)
- GREM1 (gremlin 1, DAN family BMP antagonist)

Exact source: GO:0045445
